Organism: Homo sapiens
Source: miEAA, NPInter precursor

microRNAs (2):
- hsa-mir-1260b
- hsa-mir-320a

microRNA set: MYO5C
